Phenotype: larval apodeme
Species: Drosophila melanogaster
Database: FlyBase phenotype annotations (phenotypic class, or the anatomical structure affected)
Description: Apodeme that is part of the late embryo/larva. Apodemes are not a continuous structure, but are split into two halves. In the embryo, this break is visible laterally. In the larva, the dorsal and ventral halves in the thoracic and abdominal segments are staggered, with the dorsal part being posterior to the ventral one.
Identifier: FBbt:00001005
Synonyms: embryonic/larval apodeme
Parent terms: is a apodeme; part of larval integumentary system

Genes whose perturbation gives this phenotype (2):
- Sec23 (Secretory 23): Sec23<9G> PMID:20520821
- Sec24CD (Secretory 24CD): Sec24CD<IP> PMID:20520821
